Organism: Homo sapiens
Source: Gene Ontology annotations
Aspect: biological process
Further genes annotated only to more specific terms: 390
Evidence codes: IDA direct assay; IEA electronic annotation; IMP mutant phenotype; ISS sequence or structural similarity; NAS non-traceable author statement; TAS traceable author statement

Genes annotated directly (32):
- PTMA (prothymosin alpha): involved in, TAS PMID:10854063
- XAB2 (XPA binding protein 2): involved in, IDA PMID:10944529
- SCX: involved in, ISS
- PPP5C (protein phosphatase 5 catalytic subunit): involved in, TAS PMID:7925273
- PWP1 (PWP1 homolog, endonuclein): involved in, TAS PMID:7828893
- MKRN2 (makorin ring finger protein 2): involved in, ISS
- EPC1 (enhancer of polycomb 1): involved in, TAS PMID:10976108
- NR4A2 (nuclear receptor subfamily 4 group A member 2): involved in, IDA PMID:17184956; IEA
- NKX2-8 (NK2 homeobox 8): involved in, IDA PMID:9446603
- RNPS1 (RNA binding protein with serine rich domain 1): involved in, TAS PMID:9580558
- PAX8 (paired box 8): involved in, IDA PMID:9590296
- TOPORS (TOP1 binding arginine/serine rich protein, E3 ubiquitin ligase): involved in, NAS PMID:10352183
- MLF1 (myeloid leukemia factor 1): involved in, ISS
- THAP1 (THAP domain containing 1): involved in, IMP PMID:17003378
- MEF2A (myocyte enhancer factor 2A): involved in, IDA PMID:16043483
- SMAD1 (SMAD family member 1): involved in, IDA PMID:11779505
- SMAD4 (SMAD family member 4): involved in, IDA PMID:11779505; NAS PMID:15350224
- MED20 (mediator complex subunit 20): involved in, NAS PMID:9933582
- E2F1: involved in, ISS; IEA
- THRB (thyroid hormone receptor beta): involved in, TAS PMID:1618799
- POLR3A (RNA polymerase III subunit A): involved in, NAS PMID:9331371; IEA
- RRAGC (Ras related GTP binding C): involved in, NAS PMID:11073942
- FUBP3 (far upstream element binding protein 3): involved in, IDA PMID:8940189
- HOXD3 (homeobox D3): involved in, IMP PMID:12836255
- CREB3 (cAMP responsive element binding protein 3): involved in, IDA PMID:9271389
- CREBL2 (cAMP responsive element binding protein like 2): involved in, TAS PMID:9693048
- NFKBIB (NFKB inhibitor beta): involved in, TAS PMID:7776974
- SMAD2 (SMAD family member 2): involved in, NAS PMID:15350224
- BAZ2A (bromodomain adjacent to zinc finger domain 2A): involved in, NAS PMID:10662543
- LINC00473 (long independently transcribed non-coding RNA 473): involved in, IMP PMID:22108211
- TAF1B (TATA-box binding protein associated factor, RNA polymerase I subunit B): involved in, NAS PMID:7801123
- DTX1 (deltex E3 ubiquitin ligase 1): involved in, NAS PMID:11564735

Genes annotated directly: involved in, IEA (68):
POLR2C, CEBPD, RUNX1T1, POLR2B, POLR2J2, ZBTB7A, POLR1C, TCEA1, HOXA9, POLR3C, POLR3B, TAF4, HOXD9, POLR3K, HIRA, RFX3, POLR2J3, NFIL3, TAF4B, DIDO1, MTF1, CEBPB, LIN9, COL4A2, POLR1F,
POLR3H, GTF2H1, POLR2H, SPOCD1, POLR1D, POLR2K, TCEANC2, HOXC9, CBFA2T2, POLR3E, TCEA3, GPBP1L1, HOXB9, POLR2L, TCEA2, SCAI, POLR2E, POLR1A, PHF3, INO80, TCEANC, KLF4, POLRMT, POLR1E, GTF2H2,
CEBPG, POLR1H, POLR2G, POLR2J, CEBPE, POLR1B, TEAD4, POLR2I, GPBP1, POLR2F, GTF2H2C, PDX1, CCNH, POLR2A, CBFA2T3, RELA, CEBPA, HINFP

Complexes and other annotated entities (2):
- SMAD1-SMAD4 complex: involved in, IDA PMID:11779505
- SMAD2-SMAD4 complex: involved in, NAS PMID:15350224

GO term: DNA-templated transcription
The synthesis of an RNA transcript from a DNA template.
Identifier: GO:0006351
Synonyms: DNA-dependent transcription; transcription, DNA-dependent; transcription, DNA-templated
Parent terms: is a RNA biosynthetic process; part of gene expression
Child terms with annotated genes: promoter clearance during DNA-templated transcription (9); DNA-templated transcription initiation (225); DNA-templated transcription termination (43); DNA-templated transcription elongation (75); transcription by RNA polymerase I (32); transcription by RNA polymerase II (362); transcription by RNA polymerase III (40); mitochondrial transcription (11); mRNA transcription (49); snRNA transcription (15); rRNA transcription (30); tRNA transcription (12); miRNA transcription (2); piRNA transcription (1)
